Organism: Drosophila melanogaster
Source: FlyBase gene groups

Members (4):
- tRNA:Leu-TAA-1-1 (transfer RNA:Leucine-TAA 1-1)
- tRNA:Leu-TAA-2-1 (transfer RNA:Leucine-TAA 2-1)
- tRNA:Leu-TAA-3-1 (transfer RNA:Leucine-TAA 3-1)
- tRNA:Leu-TAA-4-1 (transfer RNA:Leucine-TAA 4-1)

Gene group: Cytosolic leucine-taa transfer rnas (TRNA-C-LEU-TAA)
Identifier: FBgg0000437
Parent terms: subgroup of Cytosolic leucine transfer rnas (TRNA-C-LEU)
